amylin receptor activity
Gallus gallus, Gene Ontology annotations

Combining with amylin to initiate a change in cell activity.

Identifier: GO:0097643
Parent terms: is a calcitonin family receptor activity
Aspect: molecular function
Evidence codes: IEA electronic annotation

Genes annotated directly (2):
- CALCR (calcitonin receptor): enables, IEA
- RAMP3 (receptor activity modifying protein 3): enables, IEA
